Gene set: GOBP_PIGMENT_ACCUMULATION
Species: Mus musculus
Database: MSigDB 2026.2.Mm, GO biological process
Description: pigment accumulation
Exact source: GO:0043476

Members (16):
Ap1m1, Bloc1s6, Shroom3, Ugt1a1, Ap1g1, Oca2, Krtap21-1, Abcc1, Shroom2, Ankrd27, Rab38, Rab32, Cd63, Ap3d1, Bloc1s5, Bloc1s3
